Organism: Homo sapiens
Source: miEAA, miRTarBase mature

microRNAs (1):
- hsa-miR-335-5p

microRNA set: NLRP7
